Set: RPAP3/R2TP/prefoldin-like complex
Species: Homo sapiens
Database: Enrichr library Jensen COMPARTMENTS
Set type: proteins located in a subcellular compartment
Resource: http://compartments.jensenlab.org/

Genes (14):
- DNAAF10 (dynein axonemal assembly factor 10)
- SMG1 (SMG1 nonsense mediated mRNA decay associated PI3K related kinase)
- AREG (amphiregulin)
- PDRG1 (p53 and DNA damage regulated 1)
- RPAP3 (RNA polymerase II associated protein 3)
- POLR2C (RNA polymerase II subunit C)
- HSP90AA1 (heat shock protein 90 alpha family class A member 1)
- PIH1D1 (PIH1 domain containing 1)
- POLR2A (RNA polymerase II subunit A)
- PTGES3 (prostaglandin E synthase 3)
- POLR2E (RNA polymerase II, I and III subunit E)
- XPO1 (exportin 1)
- POLR1A (RNA polymerase I subunit A)
- URI1 (URI1 prefoldin like chaperone)
